# abnormal copper level

Organism: Mus musculus (genes given as human orthologs)
Source: Harmonizome dataset MPO Gene-Phenotype Associations
Set type: phenotype
Association: gene-phenotype associations from phenotyping studies of knockout mice
Measurement: association by various assays depending on phenotype

anomaly in the concentration in the body of the metallic element atom that has formula Cu, and normally occurs as a cofactor for a number of proteins including amine oxidases and chaperone proteins (Mammalian Phenotype Ontology, MP_0003952)

Genes (8):
SCO2, ATOX1, STEAP3, ATP7A, PRNP, ATP7B, SLC31A1, CP

Link: http://www.informatics.jax.org/searches/Phat.cgi?id=MP:0003952
